Disease: gastroenteritis
Species: Homo sapiens
Database: Rat Genome Database disease ontology annotations
Description: A gastrointestinal system infectious disease that involves inflammation of the lining of the stomach and small and large intestines, which is caused by viruses, bacteria, or parasites. Chemicals and drugs also cause gastroenteritis. The symptoms include diarrhea, loss of appetite, nausea, vomiting, cramps, and discomfort in the abdomen.
Identifier: DOID:2326
Synonyms: gastroenteritides; infectious colitis, enteritis and gastroenteritis
Parent terms: is a gastrointestinal system disease; is a Inflammation
Child terms with annotated genes: inflammatory bowel disease (416); mucositis (18); dysentery (6); campylobacteriosis (3); proctitis (1); gastritis (43); eosinophilic gastroenteritis (6); diverticulitis (4); appendicitis (5); Enterocolitis (60); Enteritis (21)
Further genes annotated only to more specific terms: 485
Evidence codes: EXP inferred from experiment; IEP expression pattern; IMP mutant phenotype; ISO sequence orthology

Genes annotated directly (4):
- F2RL1 (F2R like trypsin receptor 1): EXP from CTD PMID:12682265
- LALBA (lactalbumin alpha): IEP PMID:1327323
- MYD88 (MYD88 innate immune signal transduction adaptor): treatment, ISO PMID:31936237
- TGFA (transforming growth factor alpha): IMP PMID:18956197
